Gene list: Proteins with Altered Expression in Osteoarthritis
Species: Homo sapiens
Database: Enrichr library Elsevier Pathway Collection
Set type: genes taking part in a curated pathway
Resource: http://www.transgene.ru/disease-pathways/

Genes (15):
ACAN, BGLAP, COL10A1, CTNNB1, IHH, IL1B, MMP13, RUNX2, SDC4, SMURF2, SPARC, SPP1, TGFBR1, TNF, VEGFA
